Compound: WAY-627048
Species: Homo sapiens
Database: Probes & Drugs

Targets (9):
- HTT (huntingtin): biochemical pActivity 4.8
- PKM (pyruvate kinase M1/2): biochemical pActivity 4.8
- ALDH1A1 (aldehyde dehydrogenase 1 family member A1): biochemical pActivity 4.6
- FTL (ferritin light chain): biochemical pActivity 4.6
- PTPN11 (protein tyrosine phosphatase non-receptor type 11): biochemical pActivity 5.55
- RORC (RAR related orphan receptor C): biochemical pActivity 5.5
- HSD17B10 (hydroxysteroid 17-beta dehydrogenase 10): biochemical pActivity 5.9
- TSHR (thyroid stimulating hormone receptor): biochemical pActivity 4.6
- LMNA (lamin A/C): biochemical pActivity 4.85
